Organism: Rattus norvegicus
Source: Gene Ontology annotations
Aspect: biological process
Evidence codes: ISO sequence orthology

Genes annotated directly (2):
- Cdkn2a (cyclin-dependent kinase inhibitor 2A): involved in, ISO
- Pten (phosphatase and tensin homolog): involved in, ISO

Further genes annotated to more specific terms (2):
- Kat2b (lysine acetyltransferase 2B)
- Rbm10 (RNA binding motif protein 10)

GO term: negative regulation of ribosome biogenesis
Any process that decreases the rate, frequency or extent of ribosome biogenesis. Ribosome biogenesis is the cellular process that results in the biosynthesis of constituent macromolecules, assembly, and arrangement of constituent parts of ribosome subunits.
Identifier: GO:0090071
Parent terms: is a negative regulation of cellular process; is a regulation of ribosome biogenesis
Regulates: negatively regulates ribosome biogenesis
Child terms with annotated genes: negative regulation of ribosomal subunit export from nucleus (1); negative regulation of rRNA processing (1)
